Organism: Homo sapiens
Source: Enrichr library Orphanet Augmented 2021
Set type: genes associated with a disease
Resource: http://www.orphadata.org/

Genes (101):
- TROAP (trophinin associated protein)
- FOXM1 (forkhead box M1)
- RAD51AP1 (RAD51 associated protein 1)
- ZWINT (ZW10 interacting kinetochore protein)
- KIF11 (kinesin family member 11)
- AURKB (aurora kinase B)
- POLQ (DNA polymerase theta)
- NCAPG2 (non-SMC condensin II complex subunit G2)
- CDCA5 (cell division cycle associated 5)
- PRC1 (protein regulator of cytokinesis 1)
- GINS1 (GINS complex subunit 1)
- POLE2 (DNA polymerase epsilon 2, accessory subunit)
- RAD54L (RAD54 like)
- CDC25A (cell division cycle 25A)
- NEK2 (NIMA related kinase 2)
- KIF18A (kinesin family member 18A)
- MYBL2 (MYB proto-oncogene like 2)
- NEIL3 (nei like DNA glycosylase 3)
- CENPF (centromere protein F)
- NDC80 (NDC80 kinetochore complex component)
- STIL (STIL centriolar assembly protein)
- CDC6 (cell division cycle 6)
- CKAP2 (cytoskeleton associated protein 2)
- DSCC1 (DNA replication and sister chromatid cohesion 1)
- CDC45 (cell division cycle 45)
- AURKA (aurora kinase A)
- DTL (denticleless E3 ubiquitin protein ligase adapter)
- SMC4 (structural maintenance of chromosomes 4)
- KIF18B (kinesin family member 18B)
- MAD2L1 (mitotic arrest deficient 2 like 1)
- CENPE (centromere protein E)
- CIP2A (cellular inhibitor of PP2A)
- MELK (maternal embryonic leucine zipper kinase)
- KIFC1 (kinesin family member C1)
- DIAPH3 (diaphanous related formin 3)
- PLK4 (polo like kinase 4)
- PARPBP (PARP1 binding protein)
- BIRC5 (baculoviral IAP repeat containing 5)
- SHCBP1 (SHC binding and spindle associated 1)
- ARHGAP11A (Rho GTPase activating protein 11A)
- NCAPH (non-SMC condensin I complex subunit H)
- DEPDC1 (DEP domain containing 1)
- DNA2 (DNA replication helicase/nuclease 2)
- CDC20 (cell division cycle 20)
- TYMS (thymidylate synthetase)
- BUB1B (BUB1 mitotic checkpoint serine/threonine kinase B)
- TTK (TTK protein kinase)
- EXO1 (exonuclease 1)
- RRM2 (ribonucleotide reductase regulatory subunit M2)
- KIF20A (kinesin family member 20A)
- KIF15 (kinesin family member 15)
- KIF14 (kinesin family member 14)
- SGO1 (shugoshin 1)
- CCNB2 (cyclin B2)
- SGO2 (shugoshin 2)
- FANCI (FA complementation group I)
- ERCC6L (ERCC excision repair 6 like DNA helicase)
- KIF2C (kinesin family member 2C)
- HMMR (hyaluronan mediated motility receptor)
- CHEK1 (checkpoint kinase 1)
- TICRR (TOPBP1 interacting checkpoint and replication regulator)
- CDCA2 (cell division cycle associated 2)
- CEP55 (centrosomal protein 55)
- CENPI (centromere protein I)
- PBK (PDZ binding kinase)
- ASPM (assembly factor for spindle microtubules)
- KIF23 (kinesin family member 23)
- CLSPN (claspin)
- UHRF1 (ubiquitin like with PHD and ring finger domains 1)
- BRCA1 (BRCA1 DNA repair associated)
- CENPU (centromere protein U)
- KIF4A (kinesin family member 4A)
- HJURP (Holliday junction recognition protein)
- SKA3 (spindle and kinetochore associated complex subunit 3)
- CENPA (centromere protein A)
- CDCA8 (cell division cycle associated 8)
- UBE2C (ubiquitin conjugating enzyme E2 C)
- RACGAP1 (Rac GTPase activating protein 1)
- CDC25C (cell division cycle 25C)
- DLGAP5 (DLG associated protein 5)
- DEPDC1B (DEP domain containing 1B)
- CDKN3 (cyclin dependent kinase inhibitor 3)
- TPX2 (TPX2 microtubule nucleation factor)
- WDHD1 (WD repeat and HMG-box DNA binding protein 1)
- TOP2A (DNA topoisomerase II alpha)
- MKI67 (marker of proliferation Ki-67)
- BUB1 (BUB1 mitotic checkpoint serine/threonine kinase)
- NCAPG (non-SMC condensin I complex subunit G)
- GTSE1 (G2 and S-phase expressed 1)
- CCNB1 (cyclin B1)
- NUF2 (NUF2 component of NDC80 kinetochore complex)
- MCM10 (minichromosome maintenance 10 replication initiation factor)
- ORC1 (origin recognition complex subunit 1)
- MND1 (meiotic nuclear divisions 1)
- CKAP2L (cytoskeleton associated protein 2L)
- CDK1 (cyclin dependent kinase 1)
- MCM4 (minichromosome maintenance complex component 4)
- CCNA2 (cyclin A2)
- ATAD2 (ATPase family AAA domain containing 2)
- KNL1 (kinetochore scaffold 1)
- NUSAP1 (nucleolar and spindle associated protein 1)

Set: 21q22.11q22.12 microdeletion syndrome ORPHA:261323
